CRY1 (cryptochrome circadian regulator 1) (part 2 of 2)
Homo sapiens, GTRD 20.06

Method: at least one ChIP-seq meta-cluster of the factor in the promoter, -1000 to +100 bp from the transcription start site

Bound genes, continued:
GGT1 GGT5 GGT6 GGT7 GH2 GHRHR GIMAP8 GIPR GIT1 GLCCI1 GLE1 GLI2 GLI3 GLI4 GLIPR1L1 GLIS1 GLIS2-AS1 GLOD4 GLS2 GLT1D1 GLUD1 GLULP6 GLYCTK GMPPA GNA12
GNA15 GNAI2 GNAL GNAQ GNAT1 GNAZ GNB1 GNB1-DT GNB1L GNB3 GNG12-AS1 GNG4 GNGT2 GNL1 GNLY GNMT GNPNAT1 GNRHR2 GOLGA2P5 GOLGB1 GOLIM4 GOLM2 GOLT1A GON4L GOT1
GOT1-DT GP6 GPAA1 GPAT4 GPATCH3 GPC1 GPC1-AS1 GPD1 GPER1 GPHN GPR137 GPR142 GPR146 GPR158 GPR15LG GPR160 GPR162 GPR179 GPR20 GPR21 GPR35 GPRC5B GPRC5C GPS1 GPSM1
GPT GPT2 GRAMD4 GRB10 GREP1 GRHL3 GRIA1 GRID2 GRIN1 GRIN2A GRIN2B GRIN2D GRINA GRK1 GRK2 GRK4 GRK5-AS1 GRM2 GRM4 GRM7-AS3 GRM8 GRN GRTP1-AS1 GSAP GSDMA
GSDMD GSDME GSE1 GSK3A GSPT1 GSTM3 GSTZ1 GSX2 GTF2F1 GTF2H1 GTF2H3 GTF2IRD1 GTF2IRD1P1 GTF3AP2 GTF3C4 GTPBP1 GTPBP4 GTSF1 GUCA1A GUSB GUSBP11 GXYLT2 GYG1P1 H1-8 H3P18
H3P41 H3P7 H6PD HABP2 HACL1 HACL2 HAGH HAGHL HAPSTR1 HCFC1R1 HCN3 HDAC10 HDAC3 HDAC6 HDAC7 HDLBP HEBP1 HECTD1 HECTD3 HERC1 HERC2 HERC3 HERPUD2 HES6 HEXA
HEXA-AS1 HEXD HGFAC HGS HID1 HIF1A HIF1A-AS3 HIF3A HIP1R HIPK1 HIPK1-AS1 HIRA HK2 HK3 HKDC1 HLA-DQA1 HLCS HMCN2 HMGA2 HMGB1 HMGCS1 HMGCS2 HMGN1P32 HMGXB3 HMOX1
HMOX2 HNF1A HNRNPA2B1 HNRNPF HNRNPH1 HNRNPL HNRNPM HOGA1 HOMER2 HOOK2 HORMAD2 HORMAD2-AS1 HOTAIRM1 HOXA-AS3 HOXA13 HOXA2 HOXA4 HOXA6 HOXD3 HOXD9 HPCA HPCAL1 HPD HPS4 HPS5
HPS6 HR HRC HRCT1 HS1BP3 HS3ST2 HSD11B1L HSD17B8 HSF1 HSF2BP HSF4 HSPA2 HSPA2-AS1 HSPA5-DT HSPA5P1 HSPA9 HSPB2 HSPB2-C11orf52 HSPD1 HSPE1 HSPE1-MOB4 HSPG2 HTR3D HTR5BP HTRA1
HTT HUS1 IARS1 ICA1 ICAM3 IDH3B IDUA IFFO2 IFT140 IFT172 IFT27 IFT38 IFT54 IGDCC3 IGF2 IGF2BP3 IGFBP3 IGFBP7 IGHE IGHMBP2 IGHV3-16 IGHV3-35 IGHVII-30-1 IGHVIII-25-1 IGLC1
IGLJ5 IGLJ7 IGLL5 IGLV1-40 IGLV1-44 IGLV10-54 IGLV2-28 IGLV3-21 IGLV4-69 IGLVV-66 IGSF11 IGSF22 IGSF23 IK IKBKB IL10RB IL11RA IL17C IL17RC IL17RE IL18BP IL1R2 IL20RB IL25 IL2RG
IL36G IL36R IL36RN IL4I1 IL9RP4 ILDR2 ILF3 ILK IMP3 IMP4 IMPDH2 INCA1 INCENP INF2 ING5 INKA2 INMT INMT-MINDY4 INO80 INPP4B INPP5A INPP5D INPP5F INPPL1 INSC
INSIG2 INTS1 INTS9 IP6K2 IPO8P1 IQANK1 IQCE IQCF5 IQCH IQCN IQGAP2 IQSEC3P2 IRF8 IRGM IRGQ ISLR2 ISLR2-AS1 IST1 ITGA3 ITGA5 ITGA7 ITGA9 ITGA9-AS1 ITGAL ITGAM
ITGAX ITGB2 ITGB2-AS1 ITGB4 ITGB5 ITIH1 ITIH5 ITPR1-DT IVD JAG1 JARID2 JCAD JKAMP JMJD6 JPH2 JPH3 JRK JUP KALRN KANSL1 KANSL3 KARS1P2 KASH5 KAT2A KAT7
KAT8 KATNB1 KCNA2 KCNA6 KCNA6-AS1 KCNAB1 KCNAB2 KCNB1 KCNC1 KCNC4 KCNF1 KCNG1 KCNH3 KCNH5 KCNIP2 KCNJ11 KCNJ12 KCNK12 KCNK3 KCNK7 KCNMA1 KCNN2 KCNN3 KCNN4 KCNQ2
KCNQ3 KCNQ4 KCNQ5 KCNT1 KCNV1 KCP KCTD15 KCTD2 KCTD21 KCTD8 KDELR1 KEAP1 KHDRBS3 KHNYN KIAA0513 KIAA0586 KIAA0930 KIAA1671 KIAA1755 KIAA1958 KIF13B KIF19 KIF1A KIF1C KIF20B
KIF22 KIF25 KIF3C KIFC1 KIFC2 KIFC3 KIR2DL4 KLC2 KLC4 KLHDC7A KLHL10 KLHL17 KLHL28 KLHL29 KLHL35 KLHL36 KLHL42 KLHL5 KLK2 KLK3 KLRD1 KLRG1 KMT2B KMT5C KNCN
KNDC1 KPNA2P1 KPNB1 KRABD1 KRABD1-AS1 KRIT1 KRT13 KRT14 KRT15 KRT17 KRT18P26 KRT18P55 KRT5 KRT7 KRT80 KRT86 KRTAP10-1 KRTAP12-2 KRTAP12-4 KRTAP13-1 KRTAP13-2 KRTAP16-1 KRTAP19-4 KRTAP20-2 KRTAP23-1
KRTAP4-16 KRTAP8-1 KRTAP9-1 KRTAP9-2 KRTCAP2 KRTCAP3 KSR1 L1CAM L3HYPDH L3MBTL1 LACTB LAMA5 LAMA5-AS1 LAMB1 LAMB2 LAMB3 LAMP1 LAMTOR1 LAMTOR4 LAMTOR5-AS1 LANCL2 LARGE1 LARP1 LARS2 LAT
LAYN LBH LBHD2 LBX1-AS1 LCAT LCK LCLAT1 LCN10 LCNL1 LDB1 LDHB LDLRAD4 LDLRAD4-AS3 LEF1 LEF1-AS1 LETM1 LFNG LGALS1 LGALS4 LGMN LGR6 LHX1 LHX5 LIF LIFR-AS1
LIMCH1 LIMD1 LIMK1 LIMS2 LIN52 LIN54 LINC-ROR LINC00106 LINC00222 LINC00304 LINC00339 LINC00454 LINC00494 LINC00506 LINC00567 LINC00620 LINC00640 LINC00661 LINC00662 LINC00667 LINC00839 LINC00886 LINC00917 LINC00957 LINC00964
LINC00970 LINC01005 LINC01093 LINC01107 LINC01121 LINC01143 LINC01250 LINC01267 LINC01291 LINC01348 LINC01359 LINC01391 LINC01398 LINC01410 LINC01411 LINC01416 LINC01433 LINC01451 LINC01502 LINC01518 LINC01558 LINC01565 LINC01567 LINC01605 LINC01614
LINC01629 LINC01630 LINC01671 LINC01682 LINC01711 LINC01730 LINC01743 LINC01750 LINC01762 LINC01788 LINC01864 LINC01968 LINC01972 LINC01992 LINC02024 LINC02142 LINC02171 LINC02189 LINC02212 LINC02213 LINC02245 LINC02251 LINC02371 LINC02418 LINC02423
LINC02470 LINC02571 LINC02613 LINC02614 LINC02615 LINC02633 LINC02671 LINC02716 LINC02784 LINC02889 LINC02982 LINC03013 LINC03014 LINC03015 LINC03093 LINGO1 LINGO1-AS3 LINS1 LIPC LIPG LLGL2 LMAN1L LMAN2 LMBR1L LMF1
LMNA LMNB2 LMNTD2 LMO3 LMTK1 LMTK3 LNP1 LNX1 LNX1-AS1 LOC100128079 LOC100129434 LOC100130177 LOC100130548 LOC100130602 LOC100287290 LOC100418723 LOC100418888 LOC100419046 LOC100419668 LOC100420423 LOC100420801 LOC100420966 LOC100422622 LOC100506869 LOC100533622
LOC100652758 LOC101927434 LOC101927793 LOC101928053 LOC101928188 LOC101928532 LOC101928965 LOC101929270 LOC101929494 LOC101929718 LOC102723708 LOC105369885 LOC105371062 LOC105371735 LOC105372480 LOC105372710 LOC105372738 LOC105372969 LOC105373100 LOC105373418 LOC105374780 LOC105375233 LOC105375759 LOC105375781 LOC105375878
LOC105377203 LOC105377862 LOC105378933 LOC105379230 LOC107984851 LOC107984948 LOC107985535 LOC107985640 LOC107985876 LOC107986163 LOC107986277 LOC107987142 LOC110467521 LOC110467523 LOC112268475 LOC124900270 LOC124900275 LOC124900277 LOC124900320 LOC124900353 LOC124900372 LOC124900399 LOC124900558 LOC124901165 LOC124901355
LOC124901604 LOC124902013 LOC124902076 LOC124902280 LOC124902534 LOC124902571 LOC124902623 LOC124904522 LOC124904701 LOC124905068 LOC124905119 LOC124905349 LOC124906209 LOC124906551 LOC284788 LOC391674 LOC643307 LOC643381 LOC646548 LOC93463 LOHAN2 LOLI1 LONP2 LOXHD1 LPAR3
LPCAT1 LPIN3 LPP LRATD1 LRCH4 LRIG2 LRIG2-DT LRIG3 LRIT1 LRP1 LRP10 LRP1B LRP2 LRP3 LRP5 LRP5L LRP6 LRP8 LRR1 LRRC18 LRRC2 LRRC20 LRRC27 LRRC32 LRRC32-AS1
LRRC34 LRRC37A5P LRRC37B LRRC4 LRRC43 LRRC45 LRRC49 LRRC4C LRRC52-AS1 LRRC7-AS1 LRRC71 LRRC72 LRRC8B LRRFIP1 LRRFIP2 LRRK1 LRRN4CL LRRTM1 LRTM2 LSAMP LSINCT5 LSR LSS LTB4R2 LTBP3
LTBP4 LTBR LTO1 LVRN LY6E LY6H LYPLA2 LZTR1 LZTS3 M6PR MACF1 MACROD2 MAD1L1 MAEL MAF1 MAFA MAFK MAN1B1 MAN2A2 MAN2C1 MANSC1 MAP1S MAP2K3 MAP2K5 MAP2K5-DT
MAP2K7 MAP3K10 MAP3K6 MAP3K7CL MAP3K8 MAP3K9 MAP4K1 MAP4K4 MAP4K5 MAP7D2 MAPK10 MAPK14 MAPK3 MAPK8IP2 MAPK8IP3 MAPRE2 MAPRE3 MAPT-IT1 MARCHF10 MARCHF10-AS1 MARCHF3 MARCHF8 MARCHF9 MARF1 MARK3
MARK4 MARVELD1 MARVELD3 MAS1L MASP1 MAT1A MAT2A MATCAP1 MATK MATN1 MATN4 MAU2 MAZ MB MBD1 MBD3L1 MBD5 MBL2 MBL3P MBLAC2 MBP MBTPS1 MCAT MCCC1 MCCD1P1
MCEE MCF2L MCF2L2 MCFD2-AS1 MCHR1 MCM10 MCM3AP MCM4 MCM5 MCM7 MCMBP MCRS1 MDFI MDGA1 MED13 MED13L MED15 MED16 MED17 MED24 MED8 MED9 MEF2C-AS1 MEGF11 MEIOC
MEIOSIN MEIS3 MELTF-AS1 MERTK MESD MEST Metazoa_SRP METTL1 METTL13 METTL17 METTL18 METTL2A METTL5P3 MFAP4 MFGE8 MFNG MFSD11 MFSD12 MFSD2A MFSD2B MGAT1 MGAT2 MGAT3 MGAT5 MGLL
MGRN1 MIAT MICAL2 MICAL3 MICALL2 MICOS13 MIDEAS MIEF1 MIER2 MIER3 MIGA2 MIIP MIMS1 MINCR MINDY4 MINDY4B MINK1 MIP MIR1200 MIR1225 MIR1260A MIR1303 MIR142HG MIR1538 MIR182
MIR190B MIR1910 MIR193BHG MIR194-2HG MIR199B MIR204 MIR210 MIR210HG MIR3147 MIR3147HG MIR3154 MIR3158-1 MIR3201 MIR337 MIR338 MIR339 MIR33A MIR34C MIR3659 MIR3927 MIR3978 MIR4254 MIR4262 MIR4277 MIR4285
MIR4291 MIR4298 MIR4300HG MIR4314 MIR4323 MIR4326 MIR4418 MIR4470 MIR4472-1 MIR4492 MIR4504 MIR4507 MIR451B MIR4538 MIR4636 MIR4656 MIR4664 MIR4665 MIR4681 MIR4696 MIR4697HG MIR4727 MIR4740 MIR4801 MIR493
MIR5190 MIR5192 MIR520A MIR521-2 MIR548J MIR5692C2 MIR5787 MIR598 MIR6075 MIR6088 MIR6126 MIR625 MIR656 MIR6746 MIR6752 MIR6762 MIR6767 MIR6768 MIR6779 MIR6786 MIR6798 MIR6799 MIR6802 MIR6815 MIR6826
MIR6853 MIR6860 MIR6867 MIR6877 MIR6881 MIR6893 MIR7-2 MIR744 MIR8059 MIR8083 MIR877 MIR885 MIR9-1HG MIS12 MIX23 MKKS MKRN7P MLEC MLF2 MLKL MLLT11 MLLT6 MLPH MLST8 MLXIP
MMACHC MMP11 MMP14 MMP16 MMRN2 MN1 MNT MOB2 MOB3A MON1B MORN2 MORN3 MOV10 MOV10L1 MPC1L MPC2 MPHOSPH10 MPHOSPH10P1 MPHOSPH9 MPI MPO MPP2 MPP4 MPPED2 MPRIP
MRGBP MRM1 MRM2 MRM3 MRNIP MRNIP-DT MROH1 MROH2A MROH6 MROH7 MROH7-TTC4 MRPL12 MRPL21 MRPL27 MRPL38 MRPL40 MRPL57P6 MRPS18CP7 MRPS27 MRPS31 MRPS34 MRPS35 MRPS9-AS1 MRS2 MRTFB
MRTO4 MSC-AS1 MSI2 MST1R MT-ND4 MT-ND5 MT-ND6 MT-RNR1 MT-RNR2 MT-TA MT-TC MT-TE MT-TF MT-TH MT-TL2 MT-TN MT-TP MT-TS2 MT-TT MT-TV MT-TY MTA1 MTCH1 MTCH2 MTCL1
MTCL2 MTCO2P11 MTCO3P12 MTERF3 MTHFD1L MTHFR MTIF2 MTMR11 MTMR14 MTMR4 MTMR9LP MTND5P11 MTND6P24 MTND6P7 MTPAP MTRFR MTSS1 MUC17 MUC4 MUC5B-AS1 MUC6 MUCL3 MUS81 MUTYH MVB12A
MVB12B MVK MVP MXD1 MXD4 MXI1 MXRA7 MYC MYCBP MYG1 MYH11 MYH7 MYH7B MYH9 MYL12-AS1 MYL12B MYL2 MYL5 MYLK MYLK3 MYO15A MYO15B MYO18A MYO18B MYO19
MYO1B MYO1D MYO1F MYO3A MYO5B MYO7B MYO9A MYO9B MYOZ3 MYRF MYT1 MYT1L MZB1 N4BP2 NAA40 NAA50P2 NABP1 NACA2 NACAD NADSYN1 NAGK NAGLU NAGPA-AS1 NALF1 NANOGP3
NAP1L5 NAP1L5P1 NAPA NASP NAT10 NAT14 NAV1 NBEAL2 NCEH1 NCK1 NCK2 NCKIPSD NCLN NCOR2 NCS1 NDRG1 NDRG2 NDRG4 NDUFA3 NDUFB8 NDUFV1 NDUFV2-AS1 NEAT1 NECAB2 NECAP1
NECTIN2 NECTIN4 NEIL1 NELFA NELFCD NELFE NEU4 NEURL1 NEURL1-AS1 NEURL3 NEURL4 NEUROG2-AS1 NFAT5 NFATC2IP-AS1 NFATC3 NFE2L3 NFIA-AS2 NFIX NFKB2 NFKBIE NFX1 NFYC NGEF NGFR NHLRC1
NIBAN2 NIM1K NIN NINJ2 NKAIN1 NKIRAS1 NLGN1 NLK NLRC4 NLRC5 NLRP2 NLRP3 NME1 NME8 NMRAL1 NMT1 NOD1 NOD2 NOL11 NOP2 NOP53-AS1 NOP56 NOSIP NOTCH3 NOX4
NOX5 NOXO1 NPAS2 NPC2 NPHP4 NPHS1 NPR1 NPR3 NPTN NR1I2 NR2C2 NR2F2 NR2F2-AS1 NR3C1 NR6A1 NRBP2 NRIP2 NRP1 NRXN2 NRXN3 NSD1 NSD2 NSMCE1 NSMCE1-DT NSMCE2
NSMF NT5C1B NT5DC2 NT5DC4 NTHL1 NTM NTMT1 NTN5 NTNG2 NTSR1 NUCLEOLIN NUDC NUDCD1 NUDCD3 NUDT1 NUDT21 NUFIP2 NUMA1 NUMBL NUP133 NUP210 NUP214 NUP43 NXPH3 NXPH4
NYAP1 OAZ2 OBSCN OBSCN-AS1 OBSL1 OCIAD1 OCLN ODAD3 ODF1 OGFOD1 OGFOD3 OLFM1 OLFM2 OLFML3 ONECUT1 OPALIN OPCML OPLAH OPN1SW OPN4 OR10AH1P OR13E1P OR1K1 OR2T11 OR4B2P
OR52K2 OR52M2P OR7E2P ORC6 ORMDL3 OSBP2 OSBPL10 OSBPL10-AS1 OSBPL7 OSCAR OSGIN1 OSM OTOF OVGP1 OXCT1 OXR1 P2RX4 P2RX6 P2RY6 P3H3 P3H4 P4HA2 P4HA3-AS1 P4HTM PABPC5
PABPN1L PACC1 PACS1 PACSIN2 PACSIN3 PALD1 PALS1 PAM16 PAN2 PANK4 PANX2 PAPLN PAQR4 PAQR5-DT PAQR7 PARAIL PARD3B PARL PARP10 PARVB PASK PATZ1 PAX2 PAX8 PAX8-AS1
PBLD PBX2 PC PCARE PCBP1-AS1 PCCB PCDH1 PCDH15 PCED1A PCF11 PCGF1 PCID2 PCIF1 PCK1 PCLAF PCLO PCMT1 PCMTD1 PCMTD2 PCNA PCNT PCSK6 PCTP PCYT1A PCYT2
PDCD7 PDE1B PDE2A PDE4C PDE4D PDE6B PDE7A PDE7B PDGFA PDGFRB PDHA2 PDHB PDHX PDIA5 PDLIM2 PDLIM4 PDP1 PDXDC1 PDXK PDYN PDZD8 PDZK1IP1 PEA15-AS1 PEAR1 PECAM1
PEG10 PELATON PELI3 PELP1 PEMT PEPD PER1 PER2 PER3 PEX11B PEX16 PEX5 PEX5L PFKFB2 PFKFB3 PFKFB3-AS1 PFKFB4 PFKL PFN2 PGAP2 PGAP3 PGAP6 PGBD2 PGC PGD
PGGHG PGLYRP2 PGLYRP4 PGP PGPEP1 PGRMC2 PGS1 PHB2 PHF1 PHF12 PHF19 PHF21B PHF8 PHKA2 PHKG1 PHLDA2 PHLDB1 PHLDB2 PHPT1 PHYHIP PHYKPL PI4KA PICK1 PIEZO1 PIGH
PIGL PIGW PIK3R1 PIK3R2 PIK3R5 PIM3 PINX1 PIP4P1 PIP5K1C PISD PITPNA PITPNB PITPNM1 PITPNM2 PITPNM2-AS1 PITX1-AS1 PIWIL3 PJA1 PKD1 PKD1-AS1 PKD1L1 PKM PKMYT1 PKNOX1 PKNOX2
PKP1 PKP4 PLA2G6 PLAAT5 PLAT PLB1 PLCB2 PLCD3 PLCG1 PLD3 PLD4 PLD6 PLEC PLEK PLEK2 PLEKHA2 PLEKHA5 PLEKHA7 PLEKHB1 PLEKHF1 PLEKHG3 PLEKHG4B PLEKHH1 PLEKHN1 PLK3
PLK5 PLOD3 PLPBP PLPP4 PLPPR5 PLVAP PLXDC1 PLXNA2 PLXNA3 PLXNB1 PLXND1 PMS2 PNCK PNKP PNLIPRP1 PNMA2 PNMA8C PNO1 PNP PNPLA6 PNPLA8 PNPO PNPT1 PODN PODNL1
PODXL POFUT1 POFUT2 POGZ POLA2 POLD1 POLD2 POLD4 POLE POLG POLR1A POLR1E POLR2D POLR2G POLR2H POLR3E POLR3G POM121 POMGNT1 POMT2 POP4 POR PORCN POTEH POU2AF1
POU4F3 POU5F1P6 POU6F1 PPA2 PPARGC1B PPCDC PPCS PPFIA1 PPFIA3 PPFIBP2 PPIAP56 PPIH PPIL2 PPM1D PPM1F PPM1J PPM1M PPM1N PPP1R16A PPP1R1B PPP1R21 PPP1R27 PPP1R3C PPP1R3E PPP1R7
PPP1R9B PPP2R1A PPP2R1B PPP2R2B PPP2R2C PPP2R3B PPP2R3C PPP2R5B PPP2R5CP PPP2R5E PPP3CB-AS1 PPP4R1 PPP5C PPP6R1 PPP6R3 PPRC1 PRAF2 PRC1-AS1 PRCD PRDM11 PRDM4 PRDX3 PRDX4 PRELID1P7 PREPL
PRIMA1 PRKAB1 PRKAB1-AS1 PRKAG2 PRKAR1B PRKAR1B-AS1 PRKAR1B-AS2 PRKAR2B PRKCE PRKCH PRKCH-AS1 PRKCSH PRKD3 PRKD3-DT PRLH PRMT1 PRMT2IP PRMT5 PRMT5-DT PROCR PRODHLP PROM2 PRORP PROSER2 PROSER3
PROX1 PRPF19 PRPF39 PRPF39-DT PRPSAP1 PRR11 PRR14 PRR16 PRR29-AS1 PRR3 PRR5 PRR7 PRRC2B PRRG2 PRSS1 PRSS27 PRSS29P PRSS30P PRSS36 PRSS53 PRSS8 PSCA PSD4 PSG11 PSMA5
PSMA7 PSMB10 PSMB3P2 PSMC1P2 PSMC2 PSMC5 PSMD3 PSME1 PSORS1C2 PSRC1 PSTK PSTPIP1 PTDSS1 PTDSS2 PTEN PTGDR PTGES PTGES3L PTGES3L-AARSD1 PTGR2 PTH1R PTK2B PTMA PTP4A3 PTPN12
PTPRE PTPRF PTPRJ PTPRN PTPRU PTPRZ1 PUF60 PUM2 PURA PVT1 PXDN PXN PXYLP1 PYCARD PYCR1 PYCR2 PYCR3 PYDC1 PYGM PYROXD2 PYY QARS1 QNG1 QRFP QRFPR
QSER1 QTGAL QTMAN-AS1 QTRT1 R3HCC1 RAB10 RAB11FIP3 RAB18 RAB22A RAB26 RAB30 RAB35-AS1 RAB36 RAB37 RAB3IL1 RAB40B RAB5B RAB6B RAB7B RABGAP1L RABGGTA RABL3 RABL6 RAC1 RAC1P9
RACK1P2 RAD17 RAD51 RAD51-AS1 RAD51AP1 RAD9A RAI1 RAI14 RALB RALBP1P1 RALGDS RALY RALYL RAMP2-AS1 RAMP3 RANBP17 RAP1GAP2 RAPGEF3 RAPGEF5 RAPGEFL1 RARA RARG RASA1 RASGEF1A RASGEF1C
RASGRF2 RASGRP1 RASGRP2 RASSF4 RASSF5 RASSF7 RBBP7 RBBP8 RBFOX1 RBFOX3 RBM12 RBM17 RBM19 RBM23 RBM24 RBM47-AS1 RBM4B RBPJ RBPMS RBX1 RCC1 RCC1L RCCD1 RCHY1 RCN2
RD3 RDH11 RDH12 RDH13 RECQL4 RECQL5 REG1B REG3G RELL1 RELL2 RELT REST RET RETREG2 RETREG3 RETSAT REXO1 RFC5 RFKP3 RFKP6 RFNG RFPL2 RFPL3 RFWD3 RGL4
RGMA RGR RGS11 RGS12 RGS6 RHBDF2 RHOA RHOD RHOG RHOJ RHOT2 RHPN1-AS1 RIMS4 RIN2 RING1 RINL RIPOR1 RIPOR3 RMC1 RMDN1 RN7SKP101 RN7SKP114 RN7SKP125 RN7SKP14 RN7SKP145
RN7SKP152 RN7SKP161 RN7SKP169 RN7SKP216 RN7SKP218 RN7SKP232 RN7SKP286 RN7SKP288 RN7SKP57 RN7SKP72 RN7SL117P RN7SL160P RN7SL189P RN7SL211P RN7SL213P RN7SL220P RN7SL241P RN7SL304P RN7SL329P RN7SL381P RN7SL392P RN7SL443P RN7SL493P RN7SL505P RN7SL542P
RN7SL575P RN7SL587P RN7SL606P RN7SL646P RN7SL650P RN7SL688P RN7SL69P RN7SL743P RN7SL800P RNA5SP132 RNA5SP137 RNA5SP286 RNA5SP342 RNA5SP359 RNA5SP448 RNA5SP453 RNA5SP78 RNA5SP85 RNASET2 RND1 RNF10 RNF123 RNF130 RNF139-DT RNF149
RNF157 RNF157-AS1 RNF166 RNF213 RNF220 RNF223 RNF31 RNF40 RNF43 RNMT RNPEPL1 RNPS1 RNU1-108P RNU1-114P RNU1-125P RNU11-6P RNU2-13P RNU2-17P RNU2-41P RNU2-63P RNU2-71P RNU4-81P RNU4ATAC RNU6-1009P RNU6-1055P
RNU6-1084P RNU6-1138P RNU6-1175P RNU6-1189P RNU6-1236P RNU6-144P RNU6-170P RNU6-230P RNU6-35P RNU6-387P RNU6-452P RNU6-495P RNU6-638P RNU6-767P RNU6-882P RNU6-919P RNU6ATAC RNU7-134P RNVU1-23 RNY4P36 ROBO1 ROM1 ROR2 RORC RPA1
RPA3 RPAP1 RPF2 RPH3AL RPL10P3 RPL12P10 RPL12P3 RPL12P45 RPL12P7 RPL13A RPL13P5 RPL15 RPL19P15 RPL21P72 RPL22P16 RPL26P13 RPL27P10 RPL34P4 RPL36 RPL36P6 RPL36P7 RPL37P20 RPL6P28 RPL7A RPL7AP40
RPL7AP77 RPL7L1 RPL8 RPLP0P5 RPS11P5 RPS12P2 RPS12P31 RPS13 RPS13P8 RPS18P3 RPS2 RPS29 RPS29P24 RPS2P13 RPS3P6 RPS4Y1P1 RPS5P4 RPS6KA1 RPS6KA2-IT1 RPS6KA4 RPS6KB2 RPS6KL1 RPS8 RPSAP31 RPSAP73
RPUSD4 RRAD RRAGC-DT RRAS2 RRM2 RRP1 RRP8 RSKR RSPH14 RTEL1 RTEL1P1 RTKN RTL10 RTN1 RTN2 RTP3 RUBCN RUFY2 RUNDC3A RUNDC3B RUNX1T1 RUSC2 RUVBL1 RUVBL2 RXRA
RYR1 S100A4 S100A5 S100PBP SACK1A SACK1C SACK1H SAFB SAFB2 SAG SAMD11 SAMD12 SAMD15 SAMD4A SAMM50 SAP30BP SAP30BP-AS1 SAPCD1 SAR1B SARDH SARS1 SARS2 SART3 SASH3 SATB1
SATB2-AS1 SAXO4 SBF1 SBK1 SBNO2 SCAPER SCARB1 SCARF2 SCARNA12 SCARNA2 SCART1 SCG5 SCLY SCMH1 SCN5A SCN8A SCNN1B SCRIB SCRN2 SCUBE1-AS2 SCUBE2 SCYL1 SDAD1-AS1 SDC3 SDCCAG8
SDF4 SDHA SDHAP2 SDHD SDK1 SDK2 SDSL SEC14L1 SEC14L4 SEC14L5 SEC14L6 SEC16A SEC1P SEC23IP SEC31B SEC61A2 SEC61G SEC61G-DT SECTM1 SEH1L SEL1L2 SELENBP1 SELENON SELENOW SEMA3B
SEMA4A SEMA4B SEMA4C SEMA4D SEMA4G SEMA5B SEMA6A SEMA6A-AS1 SEMA7A SENP1 SENP8 SEPTIN2 SEPTIN4-AS1 SEPTIN5 SEPTIN7 SEPTIN7-DT SEPTIN8 SEPTIN9 SEPTIN9-DT SERPINA10 SERPINE1 SERPING1 SETD5 SETD6 SEZ6
SEZ6L SEZ6L2 SFMBT2 SFSWAP SFTA2 SFTPC SGCA SGCE SGIP1 SGSH SGSM1 SGSM3 SGTA SH2D3C SH2D6 SH3BP1 SH3BP2 SH3TC1 SH3YL1 SHANK1 SHANK2 SHARPIN SHC1 SHLD2 SHROOM1
SIGLEC1 SIGMAR1 SIK2 SIN3A SIPA1 SIPA1L3 SIRPB1 SIRPD SIRT2 SIRT6 SIRT7 SIX3 SIX3-AS1 SIX4 SKAP2 SLA SLC10A5 SLC11A1 SLC11A2 SLC12A4 SLC12A5 SLC12A7 SLC12A8 SLC12A9 SLC13A2
SLC13A3 SLC13A4 SLC13A5 SLC15A3 SLC15A4 SLC16A3 SLC16A7 SLC16A8 SLC17A7 SLC17A9 SLC19A1 SLC1A6 SLC20A1 SLC20A2 SLC22A13 SLC22A2 SLC22A31 SLC22A8 SLC25A1 SLC25A10 SLC25A13 SLC25A2 SLC25A25 SLC25A39 SLC25A48
SLC25A51 SLC25A5P5 SLC25A6P6 SLC26A1 SLC26A10P SLC26A11 SLC26A6 SLC29A3 SLC29A4 SLC2A1 SLC2A10 SLC2A11 SLC2A4RG SLC30A10 SLC30A3 SLC33A2 SLC35B2 SLC35C1 SLC35D4 SLC35F4 SLC36A1 SLC38A10 SLC38A5 SLC38A7 SLC38A8
SLC39A4 SLC39A5 SLC3A2 SLC41A3 SLC44A2 SLC45A4 SLC45A4-AS1 SLC47A1 SLC48A1 SLC49A3 SLC4A1 SLC4A2 SLC4A5 SLC52A2 SLC5A10 SLC66A1LP SLC67A2 SLC6A11 SLC6A17-AS1 SLC6A6 SLC75A1 SLC7A8 SLC8A3 SLC8B1 SLC9A1
SLC9A3P3 SLC9B2 SLC9D1 SLCO4A1 SLCO4A1-AS1 SLCO5A1 SLCO5A1-AS1 SLCO6A1 SLIT1 SLIT1-AS1 SLIT2 SLURP1 SMAD3 SMAD6 SMAP2 SMARCA1 SMARCA4 SMARCB1 SMARCC2 SMARCD2 SMC3 SMC4 SMC6 SMCO4 SMCR2
SMG6 SMG7 SMG7-AS1 SMIM12 SMIM5 SMOC1 SMPD3 SMPD4P1 SMTN SMTNL1 SMTNL2 SMUG1 SNAI3-AS1 SNAP29 SNF8 SNHG1 SNHG11 SNHG12 SNHG17 SNORA16A SNORA21 SNORA44 SNORA60 SNORA64 SNORA70C
SNORA80C SNORC SNORD115-2 SNORD115-24 SNORD115-26 SNORD115-33 SNORD115-42 SNORD116-1 SNORD116-16 SNORD116-17 SNORD25 SNORD26 SNORD27 SNORD34 SNORD35A SNORD36A SNORD36B SNORD36C SNORD46 SNORD56 SNORD62B SNORD63 SNORD86 SNORD89 SNPH
SNRNP70 SNRPN SNURF SNX1 SNX10-AS1 SNX12 SNX13 SNX15 SNX16 SNX29 SNX30 SNX33 SNX8 SOCS3 SOCS3-DT SOCS4 SON SORBS2 SORBS3 SORCS1 SORD SOX10 SOX12 SOX5 SOX9-AS1
SP110 SP140 SP7 SP8 SPACA3 SPACDR SPAG16 SPATA20 SPATA31F1 SPATA31G1 SPATA7 SPECC1 SPECC1-DT SPECC1L SPEG SPG21 SPHK1 SPICP4 SPINT1 SPINT2 SPIRE2 SPMIP1 SPMIP6 SPMIP8 SPN
SPNS1 SPNS2 SPOCD1 SPOCK1 SPOCK2 SPON2 SPOUT1 SPPL2B SPRED2 SPSB1 SPSB3 SPTAN1 SPTB SPTBN2 SPTBN4 SQLE SQSTM1 SRCIN1 SRD5A3-AS1 SREBF1 SREBF2 SRGAP1 SRGAP3 SRGAP3-AS3 SRMS
SRPK2 SRPRB SRRM2 SRRM2-AS1 SRRT SRSF1 SRSF2 SRSF5 SS18L1 SSBL5P SSBP2 SSBP3 SSBP4 SSH3 SSNA1 SSR2 SSR4 SSTR2 SSTR5-AS1 ST3GAL1 ST3GAL2 ST3GAL3 ST3GAL4 ST3GAL5 ST3GAL6
ST6GALNAC4 ST8SIA1 STAG1 STAG1-DT STAG3 STAM-DT STARD4 STARD5 STAT1 STAT5B STAT6 STAU2 STC2 STIMATE-MUSTN1 STK4 STK4-DT STK40 STMN1 STON2 STPG3 STRADA STRN4 STUB1 STX18 STX1A
STX3 STX5 STX5-DT STXBP2 SUCLA2 SUGP2 SULF1 SUN1 SUN2 SUN3 SUOX SUPT5H SUPT6H SURF6 SUSD2 SUV39H1 SUV39H2 SYBU SYN1 SYN3 SYNC SYNGR2 SYNGR3 SYNJ1 SYT16
SYT17 SYT5 SYT6 SYT8 SYTL1 SYVN1 SZT2 TAC4 TACR1 TADA2A TAF10 TAF1C TAF4 TAF9 TAFA2 TAFAZZIN TAGLN2 TAGLN3 TAL1 TANAR TANGO2 TAOK1 TAPBPL TARDBP TARS2
TARS3 TAS1R1 TAS1R3 TBC1D1 TBC1D10A TBC1D10C TBC1D14 TBC1D17 TBC1D22A-AS1 TBC1D24 TBC1D28 TBC1D2B TBC1D3P5 TBC1D9B TBCB TBCC TBCD TBCEL TBL3 TBPL2 TBX1 TBX4 TCEA2 TCERG1 TCF12
TCF23 TCF25 TCF3 TCF7 TCFL5 TCP10L3 TCP11L2 TCP1P2 TCTN3 TECPR1 TECR TEDC1 TEDC2 TEF TENM4 TEP1 TEPSIN TERB1 TERT TESMIN TEX29 TEX51 TEX55 TF TFAP2A
TFAP4 TFDP1 TFEB TFIP11 TFRC TG TGFA TGFB1 TGFB2 TGFBRAP1 TGIF1 TGM2 THAP6 THBS2 THBS3 THBS3-AS1 THBS4 THBS4-AS1 THEM5 THOC5 THPO THRA THSD7A THSD7B THUMPD3-AS1
TIA1 TIALD TIE1 TIFA TIMM29 TIMM44 TIPARP TK2 TKFC TKT TLDC2 TLE2 TLE3 TLE6 TLL2 TLN1 TLR5 TM4SF1 TM4SF5 TM7SF2 TMBIM6 TMC6 TMC8 TMEFF2 TMEM101
TMEM106B TMEM11 TMEM116 TMEM125 TMEM132E TMEM134 TMEM145 TMEM14A TMEM168 TMEM175 TMEM178A TMEM179 TMEM182 TMEM184A TMEM184B TMEM204 TMEM214 TMEM222 TMEM223 TMEM234 TMEM248 TMEM25 TMEM250 TMEM253 TMEM255B
TMEM259 TMEM26 TMEM30A-DT TMEM39A TMEM40 TMEM41A TMEM45A TMEM53 TMEM63A TMEM63B TMEM67 TMEM86A TMEM87B TMEM91 TMEM92 TMEM94 TMEM97 TMPRSS3 TMPRSS4 TNFAIP1 TNFAIP2 TNFRSF14 TNFRSF25 TNFSF12 TNFSF14
TNFSF8 TNIP1 TNK2 TNNI3 TNNT2 TNPO2 TNRC18 TNRC6A TNRC6B TNRC6C TNRC6C-AS1 TNS1 TNS2 TNS3 TOB1 TOB1-AS1 TOB2 TOGARAM1 TOGARAM2 TOLLIP TOLLIP-DT TOM1 TOMM5 TONSL TOP1MT
TOR1A TOR2A TOR3A TOX2 TP53I13 TP53INP2 TP53TG3GP TP73 TPM2 TPRA1 TPRG1 TPST2 TPST2P1 TRAF2 TRAF3 TRAK1 TRAM2-AS1 TRAP1 TRAPPC10 TRAPPC12 TRAPPC14 TRAPPC2LP1 TRAPPC5 TRAPPC6A TRAPPC9
TRBV5-3 TRBV7-2 TRCG1P TREML1 TREX1 TRG-AS1 TRGV9 TRGVB TRIAP1 TRIB1 TRIB3 TRIM10 TRIM11 TRIM14 TRIM32 TRIM46 TRIM47 TRIM54 TRIM9 TRIOBP TRIP4 TRMT1 TRMT2A TRMU TRPC6
TRPM2 TRPM4 TRPT1 TRPV1 TRPV5 TRRAP TSC2 TSC22D2 TSC22D4 TSEN2 TSEN54 TSFM TSHZ2 TSN TSNARE1 TSNAXIP1 TSPAN1 TSPAN11 TSPAN15 TSPAN4 TSPAN9 TSPAN9-IT1 TSPEAR TSPEAR-AS1 TSPO
TSPOAP1 TSPOAP1-AS1 TSPYL2 TSSK5P TSTD1 TTC17 TTC19 TTC28-AS1 TTC36-AS1 TTC38 TTC39A-AS1 TTC7A TTC9 TTC9-DT TTLL1 TTLL3 TTLL6 TTN TTYH1 TTYH3 TUBA1C TUBA3GP TUBB8P3 TUBD1 TUBG1
TUBGCP5 TUBGCP6 TUT1 TUT4 TWF2-DT TXNIP TXNRD2 TXNRD3 TXNRD3NB-1 TYMS U47924.2 U62317.1 UACA UAP1 UBA1 UBA7 UBALD1 UBAP2 UBAP2L UBE2E2 UBE2E2-DT UBE2F UBE2I UBE2O UBE2Q1
UBE2QL1 UBE2V1 UBE2V1P12 UBIAD1 UBL4A UBP1 UBR5 UBTD1 UBTF UBXN6 UCK1 UCK2 UCMA UGT1A1 UGT3A2 UHMK1 ULK1 ULK3 ULK4 UMODL1 UNC119 UNC13B UNC13D UNC5A UNC5B-AS1
UNKL UPB1 UPRT UQCRC1 URB2 UROC1 UROS USF2 USH1C USP13 USP20 USP21 USP32 USP34 USP35 USP36 USP41P USP53 USPL1 UVSSA UXS1 VAC14 VANGL2 VARS1 VASH1
VASP Vault VDAC2 VDAC3 VDR VEPH1 VIL1 VILL VIM VIM-AS1 VIPR1 VMP1 VN1R54P VOPP1 VPS16 VPS26A VPS28 VPS33B VPS33B-DT VPS41 VPS52 VPS54 VPS8 VSIG10 VSIR
VSTM2A VTI1B VWA5B2 VWA7 VWCE WARS1 WAS WASHC2C WASHC2FP WASHC5 WBP2 WDCP WDFY3-AS2 WDFY4 WDHD1 WDR25 WDR27 WDR33 WDR43 WDR45B WDR54 WDR90 WDR97 WDTC1 WFS1
WIPI2 WNK2 WNK4 WNT1 WNT10A WNT10B WNT11 WNT2B WNT4 WNT5A WNT5B WNT7B WSCD1 WT1 WT1-AS WWC1 WWP1 WWP2 XG XKR8 XPNPEP1 XRCC5 XRCC6 XRRA1 XXYLT1
XXYLT1-AS1 XYLB YAF2 YARS1 YBX3 YEATS2 YIF1A YIF1B YIPF2 YIPF3 YIPF6 YPEL4 YRDCP2 YTHDF1 YWHAQ Y_RNA Z82243.1 Z82244.1 Z82244.2 Z82249.1 Z92544.2 Z97192.1 Z99916.1 ZAP70 ZAR1L
ZBP1 ZBTB1 ZBTB16 ZBTB20-AS1 ZBTB38 ZBTB47 ZC2HC1A ZC3H12D ZC3H14 ZC3H18 ZC3H7A ZCCHC14 ZCCHC7 ZDHHC11B ZDHHC15 ZDHHC1P1 ZDHHC20P3 ZDHHC23 ZDHHC4 ZDHHC8 ZFAND2A ZFAT ZFHX4 ZFP30 ZFP36L1
ZFP69B ZFYVE1 ZFYVE19 ZFYVE21 ZG16 ZHX3 ZIC1 ZIC4 ZMAT3 ZMIZ2 ZMYM6 ZMYND12 ZMYND8 ZNF12 ZNF146 ZNF205 ZNF213-AS1 ZNF225 ZNF236 ZNF239 ZNF248 ZNF250 ZNF251 ZNF260 ZNF267
ZNF274 ZNF276 ZNF280B ZNF292 ZNF295-AS1 ZNF316 ZNF331 ZNF33B ZNF384 ZNF395 ZNF423 ZNF500 ZNF516 ZNF558 ZNF565 ZNF566-AS1 ZNF573 ZNF574 ZNF620 ZNF623 ZNF639 ZNF648 ZNF652-AS1 ZNF653 ZNF667
ZNF667-AS1 ZNF672 ZNF687 ZNF689 ZNF691 ZNF692 ZNF692-DT ZNF696 ZNF704 ZNF710 ZNF710-AS1 ZNF736 ZNF74 ZNF76 ZNF790 ZNF814 ZNF835 ZNF839 ZNF853 ZNF860 ZNF890P ZNHIT3 ZNRD2 ZNRF3 ZRANB3
ZSCAN22 ZSCAN31 ZSWIM7 ZSWIM8 ZWINT ZYX ZYXP1 ZZEF1
